Friedreich ataxia
Rattus norvegicus, Rat Genome Database disease ontology annotations

An autosomal recessive disease, usually of childhood onset, characterized pathologically by degeneration of the spinocerebellar tracts, posterior columns, and to a lesser extent the corticospinal tracts. Clinical manifestations include GAIT ATAXIA, pes cavus, speech impairment, lateral curvature of spine, rhythmic head tremor, kyphoscoliosis, congestive heart failure (secondary to a cardiomyopathy), and lower extremity weakness. Most forms of this condition are associated with a mutation in a gene on chromosome 9, at band q13, which codes for the mitochondrial protein frataxin. (From Adams et al., Principles of Neurology, 6th ed, p1081; N Engl J Med 1996 Oct 17;335(16):1169-75) The severity of Friedreich ataxia associated with expansion of GAA repeats in the first intron of the frataxin gene correlates with the number of trinucleotide repeats. (From Durr et al, N Engl J Med 1996 Oct 17;335(16):1169-75)

Identifier: DOID:12705
Synonyms: Friedreich's Ataxia; Friedreich's Disease; Friedreich's Familial Ataxia; Friedreich's Hereditary Ataxia; Friedreich's hereditary ataxias; Friedreich's hereditary spinal ataxia
Parent terms: is a autosomal recessive cerebellar ataxia; is a mitochondrial metabolism disease; is a primary cerebellar degeneration
Child terms with annotated genes: Friedreich ataxia 1 (1); Friedreich ataxia 2 (1)
Evidence codes: ISO sequence orthology; ISS sequence or structural similarity

Genes annotated directly (3):
- mt-Nd1 (NADH dehydrogenase 1, mitochondrial): ISO PMID:18807169
- Fxn (frataxin): ISO PMID:10543403; ISO from CTD PMID:12923074; ISO from ClinVar PMID:21412413; 3 more | onset, ISO PMID:22409940 | treatment, ISO PMID:22113996; ISO PMID:32646255; ISO PMID:37166361
- Agtr1a (angiotensin II receptor, type 1a): ISO PMID:21771600
